Gene set: Thymus
Species: Homo sapiens
Database: Harmonizome dataset Roadmap Epigenomics Cell and Tissue Gene Expression Profiles
Description: A glandular structure of largely lymphoid tissue that functions especially in the development of the body's immune system, is present in the young of most vertebrates typically in the upper anterior chest or at the base of the neck, and tends to atrophy in the adult. (BRENDA Tissue and Enzyme Source Ontology, BTO_0001374)
Set type: cell type or tissue
Association: gene-cell type or tissue associations by differential expression of gene across cell types and tissues
Measurement: gene expression by RNA-seq

High expression (851):
SAYSD1, SPIDR, KRT10, RAG1, TMEM260, C6orf62, LYG1, PCMTD2, ZNF266, NEURL2, ZBED5, CDC16, UBLCP1, COX6B2, LIG4, ITGAE, KRI1, MED4, WBP1L, PTPN2, ZNF75A, VCPKMT, HMGN4, USP20, RHPN1,
METTL18, POLR2J2, ZNF140, ZNF18, PCBP3, ARMC12, ARMH1, MED7, RWDD3, TIA1, LPAR6, AZI2, TBCC, ASF1A, ZNF559, MAT2B, ANAPC4, PAXX, TEX29, STXBP3, VPS29, ZNF558, MEAF6, H3-3A, LZTFL1,
POLI, MITD1, LUC7L, ERMARD, RNFT1, CHFR, ARGLU1, C1orf52, MTRFR, SEPTIN1, ZNF440, CLK4, ZNF280D, ZNF830, LTB4R, COA5, ANKRD10, GLUL, ABCA7, PEX39, ZNF404, PSMG2, MPPE1, TSC22D1, ZNF182,
PAFAH2, BMF, STK11IP, CGGBP1, ANAPC16, SYTL3, SPSB3, CCL27, IFT80, CRYGS, C10orf88, VHL, ZNF83, RCBTB1, RPIA, RELCH, PITPNM2, GABPB1, CDH26, GPBP1, TTC13, PCMTD1, INTS1, TAF7, RRAGB,
RNF167, FRG1BP, MICU2, MIS12, ST20, CDK9, CYP21A2, RBM6, ARL16, DGUOK, MAGEH1, ZDHHC17, ELOVL4, ABCD3, SOCS1, AGER, HTRA2, COMMD3, IGFLR1, RNASEH2B, FAM193B, ARPC5, PTEN, ZNF547, CROCC,
LIME1, RCBTB2, SH2D2A, IFNGR2, UBE2B, ANXA2R, EID2, TEPSIN, CCS, BIRC2, RINT1, UTP3, H2AC6, SLC25A28, ZNF786, CNOT8, LAT, UBA3, PAXBP1, ZNF439, BLOC1S2, AGAP6, ABI1, SYCE1L, SCX,
UBE2A, DPH7, VMO1, PPP1R35, ZNF700, CTBP1, ZGPAT, ZBTB48, CCDC144A, PHF11, FBXL12, TBC1D10C, WDSUB1, ACAP1, PPP1R21, DCK, CYP2U1, STARD3, VPS16, THOC1, NMRK1, APOBEC3A, C3orf62, PGGHG, IRF3,
CCDC28A, EXOC1, CDK5RAP3, CCNL2, RBM39, SAP25, ITM2A, ASPRV1, YJU2B, HMGN2, ABHD3, SAT1, C2CD5, ZNF177, IKZF2, PARP10, EPHB6, IRF7, ALDH8A1, ZSCAN16, TIGD2, TRMT13, ODF2L, SATB1, RHOT2,
GET4, PLA2G6, SLC66A2, BATF3, CCDC88B, CYBC1, RGS10, AP4B1, ORMDL1, CLK2, SCO2, GSDMB, TTC32, HEXD, MIA, IFNGR1, MRFAP1L1, SPG7, ARHGAP4, RSRP1, TRA2A, HLA-DPB1, PRG2, FAM111A, LEF1,
PLXDC1, C9orf72, CDK3, UBE4A, ARPC3, DDX39A, ADCK5, SH3TC1, FKBP5, IDNK, H1-10, ZCWPW1, THOC7, RGL2, CENPT, RING1, COMMD8, PRPF39, PABIR2, ZFP69, GTPBP10, LAMTOR3, ALG6, PRKRIP1, SNX14,
LRCH4, CPSF1, SNX1, IRAK4, TMEM259, MT1X, DAPL1, SH2B1, BTG1, STAT2, UPK3BL1, NFATC2IP, MAP10, SUGP1, ZBTB14, SENP6, SOD2, PRIMPOL, BEND5, TSPYL2, NFKBID, ZNF671, MPLKIP, ZNF235, ZNF251,
CDKN1B, OXLD1, USF1, HAVCR2, ZNF596, TMX3, BROX, TASP1, NT5C2, DGKQ, SESN1, GPBP1L1, PCNP, H1-2, ZSCAN30, TAF11, GAS1, ARL4A, ARL15, H2AC19, SYMPK, OFD1, H3-3B, CEP85L, KRCC1,
WRNIP1, WDR53, TOX2, POLR1H, XKRX, ZNF200, H2AC18, NAP1L4, KRABD4, UCN, PSME2, RXRB, DUSP23, LY96, MTHFSD, PILRB, CCDC154, DCAF15, DDIT4, ALG13, COG4, ARFRP1, CSTB, SCML1, CXXC1,
TMEM42, HDAC7, OSTF1, MAGEF1, IRF2, ZNF691, LAMP3, DUSP2, ARHGEF1, MKNK1, GIGYF1, CCND3, SNRNP70, CIAO3, E4F1, TENT2, MEMO1, PABPC1L, DCST2, TIGD1, UBE2D2, DDX5, RAB12, ZSWIM7, CBX8,
PJVK, PLA2G4B, NRBF2, ZNF212, CNBP, EXOSC8, TMEM86B, UPF3A, ZNF354A, ADM5, ZNF337, NDFIP1, CHKB, ZNF684, ENGASE, CORO1A, HMCES, PPCS, CEP95, PHLDB3, CALML6, CAPS, PHKG2, MARCHF9, NACA,
TELO2, ZNF32, VPREB3, BRICD5, RINL, CWF19L1, FMR1, UBE2Q2, SIRT3, C19orf18, ABTB1, IL4I1, TNFRSF4, DNAJC4, PPM1M, TGDS, ZNF763, ISG20, HAGHL, SRSF11, NCCRP1, ZAP70, LAMTOR4, TMEM267, SUMO1,
MC1R, FOXP3, HLA-DOB, INTS11, CHMP7, AKAP17A, MSANTD2, AUH, AK3, ZNF707, CHMP1B, ITPA, TINF2, MSL3, MUS81, OMA1, EOLA2, RBM34, EGFL8, CERS5, PLSCR1, SACM1L, CELF6, TAF1C, PAN3,
MAEA, PRR22, POGLUT1, ZGLP1, RAP2C, STMP1, ARRDC2, TNFAIP8, CCDC82, PDE7A, MYB, SPOP, ABCA1, PXYLP1, SIRT7, NUP42, C11orf71, CXCR4, ZBED8L, GLTP, STX16, TMEM168, AIMP1, SYF2, ZNF692,
GCA, OGFR, HSPBAP1, NPL, RAB42, AMY1C, CPT1B, TMEM128, RCOR3, CD72, ARFGAP1, GOLGA6L9, TBC1D3H, NSA2, DEF6, ZKSCAN4, ACTR2, PLGLB1, ZNF879, RNF166, CLK1, AEBP2, B3GAT3, MINDY3, ZNF263,
PCBP1, C18orf32, FKBP3, INO80B, MED18, TAFAZZIN, CCDC3, SOCS3, ZNF688, TMEM165, APOL2, NCK1, MAX, DUT, KLHL17, CD79A, CYP2R1, TCF7, JRKL, CCDC61, TIMM9, HELQ, ETS1, ZNF655, TRAF5,
RNF113A, WDR5B, TGM1, PPWD1, IL15, SNX16, SFT2D1, ANKS3, CDC42, CCDC71L, CARMIL2, NDOR1, RDH14, N4BP2L1, GBP1, TSC22D3, ADAMTS17, SUN1, GGA1, MTIF3, ZNF226, ZNF22, CMAHP, NEIL1, RAD9A,
BICDL1, NSMAF, HENMT1, NTN5, DEMA1, ZNF513, RAB24, BLOC1S4, GZMM, SDR39U1, CIRBP, CIMAP1B, COL9A2, TMC8, MON2, ZFAND5, POLR3GL, POLM, ZNF75D, AMY1A, PIK3IP1, HMGB1, CDK10, HEATR3, SMAP2,
ADPGK, ZNF577, TOX, PPP1CB, RASAL3, CRIP1, GABARAPL2, ARRDC1-AS1, ZNF548, PVRIG, ZNF101, ANKRD13C, ZNF812P, ADORA2A, TRAPPC8, TYMP, DPY30, SARAF, CHMP5, ABCG1, KAT2A, P2RX5, H4C14, ATAD3B, LYPLAL1,
APBB3, TRMT1L, FXYD2, CAMLG, HVCN1, DRAM2, TRAPPC2B, ZMYM6, FANCF, LAP3, EGR3, NGLY1, CDV3, FGFR1OP2, XAF1, PCSK4, PITHD1, PILRA, SERTAD2, AUP1, ANGEL2, CLEC2D, SLC35B3, SH3BGRL, IFI44,
PTPRCAP, FAIM, HLA-DPA1, ZCCHC10, WNT10B, CSTF2T, GOPC, PUM2, RBM5, SLC71A2, FCER1G, CCDC22, NIFK, ZNF396, H4C15, TXK, ARID4B, ZNF160, CNOT6L, CDRT4, NAPSA, RNF7, C14orf93, DGKA, PNRC1,
RNF149, OGA, MYL11, NOXO1, TRMT2A, PIDD1, TUBGCP6, PERP, ARHGAP45, MTERF3, CBLN3, IFT88, ABHD10, NOSIP, ZFP36L2, GMFG, AP5Z1, RGS14, DENND6A, SPOCK2, APOBEC3G, STK38, CWC25, IKZF5, MAF,
HK3, ZNF274, MBD2, HCST, TRIP4, ZNF10, CYP1B1, ZBTB18, UBXN4, ACTR6, SEC31B, SS18L1, ETAA1, DYRK1A, SRSF6, MTERF1, RAB40C, CDC37, MCUB, BCL2L11, VAMP8, H2BC5, BANK1, TRAPPC10, PHKA1,
TVP23C-CDRT4, SMNDC1, HLA-A, STX10, IFT20, FAAH2, NLRP1, ZNF600, FOXC1, MRI1, ERCC5, CBFB, MAP3K8, LTB, ING1, GFI1, ISG15, MDM4, SLC2A4RG, NT5C, CTC1, C1orf162, CRYBG3, MLKL, SAMD9L,
ARIH2OS, SLC12A9, THEM4, ZNF496, CLIC3, LIMD2, DNAJC25-GNG10, PET100, ABRACL, KCTD6, BNIPL, ABCA5, STAC3, IFIT5, TNNC2, CARD8, CCM2, DENND1C, COMMD6, GDPD3, HMGB2, TMEM50B, PRR14, ADGRG2, LARP7,
DCUN1D2, IL21R, GADD45A, ZNF211, RASGRP2, TMEM126B, ATP6V0E1, ARHGAP9, PPP1R2, H2AJ, RWDD4, ITM2B, ZNF706, AKNA, IZUMO4, BDH2, ATF7IP2, PTBP2, CLEC4A, BRK1, RAB21, ZNF230, HSPA6, MIB2, SMIM19,
PRKRA, SBNO2, SFI1, CBX3, UBE2G2, PELI1, MSL2, TXNIP, ZNF846, CDRT15P3, ZNF493, RNF144B, TBC1D17, TIGD7, HLA-DMA, SRP19, FANK1, RESF1, RBL2, KIFC2, LUC7L2, TCEAL9, NABP1, PPP3CB, TMEM175,
TBC1D3F, BCDIN3D, ANKRD18A, ZNF224, MARCHF7, RBM22, FBXO11, MAPK8IP3, CSNK1A1, JMJD7-PLA2G4B, DPY19L2, DOCK8, EFHC1, MIOS, SRGN, HAUS3, PIGY, SEPSECS, PPP4R3A, ZMAT1, DST, NSMCE4A, PRKD2, FCGR2A, DYNLT3,
HLA-DRB1, CAMK4, INO80E, NUP50, COX16, METTL23, NIT1, AMY2B, APOL1, GORAB, ANKRD49, IMPA1, ACADVL, GPCPD1, HDHD2, CD163L1, YWHAZ, ZBTB2, NSUN6, IL9R, HNRNPH2, LIPT1, HLA-F, GON7, VASP,
NME3, RAB14, NAXD, CNOT12, NR2C1, SRA1, SNHG32, CDK13, N4BP2L2, TUBE1, UBTF, SENP7, SAXO6, CFAP44, LEPROTL1, CTSL, LIAS, PARL, GSDMD, ARPC4-TTLL3, RNF19A, PLCB2, OSGEP, CLIC2, PSTPIP1,
SMC4

Low expression (792):
RAD54L2, ARHGEF11, TRIM44, TTC36, MICAL3, SPATA2, MTF1, CLOCK, SNX27, APOOL, LCOR, CDKL5, PCCB, FAM120A2P, CNTF, P2RY4, XYLB, ZBED6, GGN, TAOK1, PRDM11, PRKCA, MPL, ERC1, PLEKHM3,
DHRS11, PXMP2, POLR1A, ATF7, MACF1, PDP2, RELL1, PELI3, RNF121, OSBP2, DHCR7, AQP11, BTD, MTHFD1, L2HGDH, COG8, ZNF526, PLBD2, MAP3K9, CYB5R5, HYCC2, GARNL3, HUWE1, BFSP1, RGP1,
KLHDC10, DCTN1, FIGN, KIF9, TMPPE, EFR3B, COA7, PRKAR2A, RNF24, ACACA, ABHD2, PHIP, HOOK3, OTUB2, TRIM3, ARHGAP35, SLC45A3, SLC71A3P, APBA1, TBC1D5, GSK3A, NBPF3, TBC1D24, LINC02693, TUBGCP4,
NOMO2, PDF, GRIN2D, CHST5, TAF1L, FAM186B, PPIP5K1, POLR1G, CRPPA, ALG3, LDLR, ANO10, NME6, MTRNR2L8, BSN, DNAJC3, IBA57, NOMO3, AMER1, HECTD4, EIF3CL, USP49, WDR17, RAD21L1, KIF1B,
CNNM2, DPF1, NCKIPSD, ATXN2, SMURF1, FTO, NOMO1, TMEM97, AGO1, AGO2, KNDC1, POLR3D, RCC1L, ZNF106, CGREF1, PNPLA3, ZKSCAN8, MYLK3, DPCD, STK35, ZNF843, SOCS7, CLPB, SNAP47, CNNM4,
DISP2, RFT1, ZFHX2, RCCD1, HIPK4, TMEM53, LIMS4, FBXW2, IPO9, NLE1, TEX261, SPRED3, ZNF609, EIF4G1, RNF26, MED22, MIEF1, DHDDS, SLC25A53, NLN, TMEM160, ARSB, SLC12A8, TSGA13, ANO7,
GCOM1, SIGLEC11, EYA3, LRRC3, WNT2B, ANKRD40, RAB36, SEMA4G, ATXN1L, ATRN, PTCD1, PDZD8, HIF1AN, IFT122, SND1, SPIN3, PARP2, SLC35E4, IRGQ, EARS2, FIBCD1, ANKUB1, LIF, GNA12, SLC38A12,
ARL17A, ZSCAN5B, B9D1, UBN1, HDLBP, USF3, NHSL2, SPTBN1, SLC2A11, MINDY4, ZNF778, PSMD3, FRMD5, MTCL2, GPR75, PEMT, RPRD2, NOP9, FGD1, SMCR8, RAB3A, EIF2B3, RAB11FIP5, RDH13, THOC5,
RAB40AL, NRDE2, SBF2, STS, USP13, ANKRD52, GAN, GLUD2, ATP7B, PTPMT1, STOX2, NDUFS2, BTBD8, ZKSCAN1, POMGNT2, MMACHC, LRRD1, CMTM4, FN3K, FBXO16, PIGO, MEIOC, MBTPS2, ACVR1C, BLTP2,
MUL1, ABCB9, SPRY3, BRPF3, PHLPP2, CHAF1A, CASTOR2, ZSCAN20, LIG3, FBXW11, POFUT4, ASAH2, POLD2, INKA2, LRRC8A, AHRR, ERN1, ACER2, OGDH, SEMA3A, MECR, CALR3, GLB1L2, DLEU2L, FXN,
TM9SF4, LARS2, ZC3HAV1L, OTUD7B, KIAA1614, VPS35L, ZFYVE9, COX10, EIF5AL1, MAFG, FAM168A, ETV4, PSMD2, CFAP46, HEATR5A, GPR135, GIGYF2, PPP2R3A, NICOL1, FAM171A2, SLC12A6, TIMM23B, TSACC, PGAM4, ANKRD13B,
NF2, TTLL5, CYB5D1, MIGA1, LRRC41, POMT2, ISG20L2, FBXL18, GPR107, C22orf39, AGAP1, KIAA0825, SFXN5, TRAPPC9, PRR14L, CBX5, ZDHHC9, NEDD4L, RPA4, DMAC2, UBAP2L, PPP5C, DAGLA, CCDC134, WNK4,
FER1L6, KCNK4, NR2C2, CES3, SPTBN4, MTRF1L, DESI1, CLSPN, ST7-OT4, GNE, ZDHHC3, ZNF732, ZBTB41, NFS1, ST3GAL4, TTLL4, SYN3, PIGS, CC2D2A, ACOT11, RPAP1, AGO3, SEC22C, SRGAP1, NBAS,
SLC22A13, GAREM2, SENP3, ANKRD9, FOXRED2, OTUD7A, TTC28, SEC13, SLC29A4, TNPO3, KLHL18, GPR156, SKA2P1, SDHA, ZKSCAN2, HTR7, MED1, CLCC1, SPECC1L, CUL7, FADS1, GP6, CYP51A1, PPRC1, GNL3L,
SERINC5, RNF123, RPUSD3, ZNF473, LRP6, TMEM63B, CDC42EP2, TRAM2, PGM1, HSPA8, MMP24, KPNA6, DNAAF5, GREB1L, PLEKHA8, SLX4IP, GTPBP1, CLCN6, MED24, NELFE, ZNF687, QDPR, KIAA1328, KCNJ14, VWA7,
PHC3, ZNF574, SHPK, LRFN3, CSTPP1, DCST1, CSPG5, RBM41, HYOU1, KLHL11, POFUT1, FGFRL1, CLPTM1, CFAP263, ACVR2B, IL17D, BRAF, NR6A1, ZNF689, MTX3, TICAM2, ADCY9, SUFU, SCN5A, SLC6A9,
MAPK9, TPTE, FKBP14, PIGT, SHANK2, CDS2, PAPPA2, MMGT1, NOS1AP, KIF21A, SLC35A4, KLHL28, PCDHB3, NHEJ1, SMC1A, TCTN2, PPME1, WWC2, CERS1, GPHN, CTH, SHC3, NXPH4, RAPGEF2, CDC42BPA,
SAMD4B, ARFGEF3, CHID1, C1orf53, ATP5MGL, TMEM245, TMEM41A, HIPK2, DPF2, EIF4ENIF1, ZBTB37, ASPHD1, PLEKHH2, FER, AFG2A, SLC7A1, TUB, SHISA9, ELAC2, DYM, SAMM50, TMED7-TICAM2, DDI2, PYCR1, ARL17B,
NSUN4, BMP8A, SLC41A1, ARRB1, HSD17B6, ZNF573, UCHL5, GDF1, ITSN1, PDIA5, POLA2, B4GALT5, GPD2, MDH2, ERCC1, STXBP4, ALG10B, BACE1, NR1D2, XPO7, HIP1, TMLHE, PLXNB3, MTX1, MAPKAPK5,
PFKM, PITPNM3, SMARCC2, APC2, NPAS1, XYLT1, ATF6, CAMK2N2, DIRAS1, NCSTN, PPFIBP2, MYH10, MAP4K4, GNRH2, PATL1, ADAM32, ZNF114, PALS2, GRIN2C, TMEM52, DYNC1H1, BRCA1, DPAGT1, TGFBRAP1, DBNDD1,
CREB3L2, SNX15, SUMO3, GPAM, DEPDC5, EXTL3, AMBRA1, ABHD4, SLC35G1, ZNRF3, TIMM10B, CENPO, ENTPD7, AIG1, ARPIN-AP3S2, AKAP19, GFPT1, ADAMTSL5, NUDT8, TMEM201, PANK3, UBE3C, ZNF619, HYAL3, AP3M2,
NT5DC2, PSME3, DRC10, NABP2, PLOD1, KCNRG, HEATR4, RBFA, WNT3, C16orf96, SH2D6, REEP6, GBF1, SMARCB1, RGMB, MAST2, GPATCH4, HECTD3, TXNDC5, ZFAT, PSPN, BYSL, EYS, PRELID3A, MYRF,
BRME1, CIZ1, SLC2A14, PAQR7, MINDY1, EPB41L5, BTRC, GPATCH2L, THAP4, GORASP2, SPEF1, GPR180, ZNF629, KCTD15, NDST1, BRD3, RADIL, GDF11, FAHD2A, WDR31, UTP20, ANKS6, FAM110B, PODNL1, PIERCE1,
SETD5, IPO4, GPR63, LOXL3, B4GALT2, CDK16, RGS3, PTCH1, FAM222A, FDFT1, CERCAM, AARSD1, DNAJC11, ARHGEF39, TMEM185B, SARS1, LARP1, AP2A1, POLD3, KIF3B, SMYD5, TTC38, ASH1L, PDPR, KCTD16,
TET3, KIAA1549, DSCC1, DMC1, RITA1, RNMT, CS, UBA1, DCTN5, ALG11, PORCN, AGPAT1, TTI1, ASB1, TPST1, FAM86B2, PARD3B, HADHA, TUBG1, ALAS1, GATB, ARHGEF40, LSS, SLC35E1, IQCE,
NPHP4, SLC25A52, SCLY, MED20, KIF6, RAD51D, SLC25A44, SIRAL1, DOCK7, HHIPL1, STPG1, BCORL1, BMP8B, KNOP1, RTN4R, ZNF460, NME4, DPY19L1, BEAN1, FAM194C, RUSC1, NCAPD3, FBXO10, SLC1A1, PSMD1,
ANKRD17, TRIM45, FANCC, POU2F1, SAP30L, SPATA24, GPR3, EFCAB12, INTS5, ZNF749, PC, H3-7, RPGRIP1L, RBMS2, P4HA3, SLC39A5, ERI3, SNX13, ADCY1, SPTAN1, ZNF426, PPP1R26, UBAP2, ZDHHC4, LMTK2,
CDKL3, SCN8A, KIF3C, IKZF4, TCTN1, SLC2A8, PRPF8, HLCS, TMEM184B, FKBP1C, DOCK3, DHRSX, TTBK2, DHCR24, RBSN, TULP4, LARGE1, BAMBI, TMEM92, DLEU1, PLA2G12A, RAB6C, SAXO5, G6PC3, SUMO4,
EXOC6B, ZBTB8A, SELENOI, CCNP, ABL2, NAV1, SUPT6H, RUSC2, ADAT1, C11orf24, SLC19A1, PANX1, MUC12, YY2, PSMD11, PLEKHA6, LPP, ATP5F1B, PELO, FAM151B, C6orf52, GOLGA6L10, PHLPP1, HERC2, KLF11,
RNF41, TPPP, SNF8, ECE2, TKT, SLC25A1, ACO1, CCDC144CP, DENND1A, SLC17A5, OPHN1, PIGU, HM13, ATP2A2, CYTH3, GDAP2, SFT2D2, CDKL2, CALR, SIPA1L3, BTBD7, ALMS1, SURF4, EI24, UBR4,
SLC23A3, TIPIN, CA12, RPTOR, TWNK, ZNF281, ZNF852, SATB2, STRN, AP3S2, STON1-GTF2A1L, POLR3A, TYRO3, SLC35E2A, DDN, DFFA, GPR161, ZNF81, PIH1D2, EXTL1, CACNA1D, FPGT-TNNI3K, ZSCAN22, PHACTR2, EPB41L1,
STIP1, ITGB8, SLC12A2, PSMD8, PDXP, RP1L1, AUNIP, CACNA1A, TSPEAR-AS2, CDYL2, CCNB3, RND2, GPN2, HMCN1, GMPS, CSNK2A2, OCRL
